Organism: Drosophila melanogaster
Source: Gene Ontology annotations
Aspect: biological process
Evidence codes: IBA biological aspect of ancestor; IGI genetic interaction; IMP mutant phenotype; TAS traceable author statement

Genes annotated directly (3):
- p53 (p53): involved in, IMP PMID:10778860; TAS PMID:11063934; IMP PMID:12172011; IMP PMID:12935877; 4 more
- hpo (hippo): involved in, IGI with p53 PMID:16860746
- wts (warts): involved in, IGI with p53 PMID:16860746

GO term: intrinsic apoptotic signaling pathway in response to DNA damage by p53 class mediator
The series of molecular signals in which an intracellular signal is conveyed to trigger the apoptotic death of a cell. The pathway is induced by the cell cycle regulator phosphoprotein p53, or an equivalent protein, in response to the detection of DNA damage, and ends when the execution phase of apoptosis is triggered.
Identifier: GO:0042771
Parent terms: is a intrinsic apoptotic signaling pathway in response to DNA damage; is a intrinsic apoptotic signaling pathway by p53 class mediator
